# TBCEL

Organism: Homo sapiens
Source: miEAA, miRTarBase mature

microRNAs (20):
hsa-miR-203a-3p hsa-miR-3123 hsa-miR-3163 hsa-miR-3616-5p hsa-miR-3924 hsa-miR-3926 hsa-miR-4795-5p hsa-miR-4799-5p hsa-miR-5093 hsa-miR-548s hsa-miR-5692a hsa-miR-573 hsa-miR-587 hsa-miR-6074 hsa-miR-663b hsa-miR-6757-3p hsa-miR-7108-5p hsa-miR-875-3p hsa-miR-885-5p hsa-miR-92a-3p
